# protein targeting to lysosome (GO:0006622)

Organism: Homo sapiens
Source: miEAA, GO Annotations indirect mature

microRNAs (396):
hsa-miR-3173-3p hsa-miR-513b-3p hsa-miR-20a-5p hsa-miR-4732-3p hsa-let-7d-5p hsa-miR-6811-3p hsa-miR-185-5p hsa-miR-4279 hsa-miR-7847-3p hsa-miR-221-3p hsa-miR-4445-5p hsa-miR-4735-5p hsa-miR-4709-3p hsa-miR-93-5p hsa-miR-4309 hsa-miR-26b-5p hsa-miR-6129 hsa-miR-365a-3p hsa-miR-3133 hsa-miR-330-3p hsa-miR-1976 hsa-miR-4272 hsa-miR-5681a hsa-miR-21-5p hsa-miR-1260b
hsa-miR-3159 hsa-miR-1249-5p hsa-miR-6876-5p hsa-miR-130a-3p hsa-miR-3683 hsa-miR-19b-3p hsa-miR-3916 hsa-miR-3927-5p hsa-miR-1827 hsa-miR-29b-2-5p hsa-miR-6882-3p hsa-miR-5087 hsa-miR-99a-3p hsa-miR-96-5p hsa-miR-204-5p hsa-miR-6761-5p hsa-miR-183-5p hsa-miR-4756-5p hsa-miR-3619-5p hsa-miR-877-5p hsa-miR-3167 hsa-miR-6854-3p hsa-miR-340-5p hsa-miR-744-5p hsa-miR-6757-5p
hsa-miR-6828-5p hsa-miR-6082 hsa-miR-5703 hsa-miR-3189-5p hsa-miR-4680-3p hsa-miR-130b-3p hsa-miR-142-3p hsa-miR-497-5p hsa-miR-7845-5p hsa-miR-192-5p hsa-miR-106b-5p hsa-miR-4324 hsa-miR-3143 hsa-miR-4278 hsa-miR-501-5p hsa-miR-3918 hsa-miR-1226-3p hsa-miR-181a-2-3p hsa-miR-4662a-3p hsa-miR-6836-3p hsa-miR-149-3p hsa-miR-3942-3p hsa-miR-6859-5p hsa-miR-127-5p hsa-miR-142-5p
hsa-miR-324-3p hsa-miR-345-3p hsa-miR-935 hsa-miR-202-5p hsa-miR-548e-5p hsa-miR-7-5p hsa-miR-484 hsa-miR-98-5p hsa-miR-4458 hsa-miR-34a-5p hsa-miR-6079 hsa-miR-25-3p hsa-miR-940 hsa-miR-4424 hsa-miR-577 hsa-miR-4441 hsa-miR-224-3p hsa-miR-4257 hsa-miR-451b hsa-miR-4647 hsa-miR-373-5p hsa-miR-5571-5p hsa-miR-877-3p hsa-miR-4531 hsa-miR-6124
hsa-miR-4758-3p hsa-miR-4724-5p hsa-miR-761 hsa-miR-216a-5p hsa-miR-6847-5p hsa-miR-6499-3p hsa-miR-4510 hsa-miR-6797-5p hsa-miR-3163 hsa-miR-129-5p hsa-miR-6835-3p hsa-miR-5590-5p hsa-miR-6796-3p hsa-miR-6824-5p hsa-miR-4434 hsa-miR-4468 hsa-miR-200b-3p hsa-miR-4638-5p hsa-miR-6759-5p hsa-miR-1185-2-3p hsa-miR-4699-5p hsa-miR-384 hsa-miR-561-5p hsa-miR-6829-3p hsa-miR-2116-3p
hsa-miR-4319 hsa-miR-1303 hsa-miR-19a-3p hsa-miR-6883-5p hsa-miR-3129-5p hsa-miR-548z hsa-miR-764 hsa-miR-136-5p hsa-miR-99b-3p hsa-miR-578 hsa-miR-615-3p hsa-miR-34b-5p hsa-miR-23a-3p hsa-miR-7114-5p hsa-miR-1277-5p hsa-miR-6735-3p hsa-miR-6748-5p hsa-miR-1185-1-3p hsa-miR-4714-3p hsa-miR-3125 hsa-miR-3666 hsa-miR-526b-3p hsa-miR-100-5p hsa-miR-4446-3p hsa-miR-1273c
hsa-miR-4519 hsa-miR-6741-3p hsa-miR-1307-3p hsa-miR-193a-3p hsa-miR-30b-3p hsa-miR-1304-3p hsa-miR-454-3p hsa-miR-30c-5p hsa-miR-4783-3p hsa-miR-671-5p hsa-miR-6747-3p hsa-miR-17-5p hsa-miR-6127 hsa-miR-6733-5p hsa-miR-548ah-5p hsa-miR-548ae-3p hsa-miR-676-3p hsa-miR-4666a-3p hsa-miR-140-5p hsa-miR-2392 hsa-miR-6835-5p hsa-miR-211-5p hsa-miR-301a-3p hsa-miR-488-3p hsa-miR-1321
hsa-miR-4500 hsa-let-7c-5p hsa-miR-106a-5p hsa-miR-423-5p hsa-miR-3148 hsa-miR-650 hsa-miR-6789-5p hsa-miR-548aq-3p hsa-miR-30d-5p hsa-miR-6733-3p hsa-miR-3609 hsa-miR-125b-5p hsa-miR-455-3p hsa-miR-4739 hsa-miR-489-3p hsa-miR-195-5p hsa-miR-4775 hsa-miR-6893-3p hsa-miR-299-3p hsa-miR-3691-3p hsa-miR-214-5p hsa-miR-548h-3p hsa-miR-5590-3p hsa-miR-6881-5p hsa-miR-6847-3p
hsa-miR-32-3p hsa-miR-633 hsa-miR-532-3p hsa-miR-3185 hsa-miR-6792-5p hsa-miR-196a-5p hsa-miR-6893-5p hsa-miR-302c-5p hsa-miR-125a-5p hsa-miR-520g-3p hsa-miR-616-5p hsa-miR-423-3p hsa-let-7b-5p hsa-miR-548p hsa-miR-665 hsa-miR-4668-3p hsa-miR-15b-5p hsa-miR-6822-5p hsa-miR-1260a hsa-miR-519a-3p hsa-miR-214-3p hsa-miR-337-3p hsa-miR-370-3p hsa-miR-3614-3p hsa-miR-5580-5p
hsa-miR-6785-5p hsa-miR-205-3p hsa-miR-6501-3p hsa-miR-152-3p hsa-miR-222-5p hsa-miR-5583-3p hsa-miR-199a-5p hsa-miR-7849-3p hsa-miR-5584-5p hsa-miR-4768-3p hsa-miR-222-3p hsa-miR-3668 hsa-miR-5004-5p hsa-miR-548j-3p hsa-miR-6885-3p hsa-miR-1224-3p hsa-miR-3612 hsa-miR-193b-3p hsa-miR-449c-5p hsa-miR-3174 hsa-miR-4653-3p hsa-miR-5579-5p hsa-miR-4437 hsa-miR-922 hsa-miR-876-5p
hsa-miR-8077 hsa-miR-4295 hsa-miR-3124-5p hsa-miR-186-5p hsa-miR-26a-5p hsa-miR-2278 hsa-miR-124-3p hsa-miR-4999-3p hsa-miR-522-3p hsa-miR-216b-5p hsa-miR-4728-5p hsa-miR-1229-3p hsa-miR-4662b hsa-miR-6509-3p hsa-miR-6778-3p hsa-miR-424-5p hsa-let-7g-5p hsa-miR-5692a hsa-miR-196b-5p hsa-miR-4446-5p hsa-miR-125a-3p hsa-miR-5001-3p hsa-miR-199a-3p hsa-miR-93-3p hsa-miR-4426
hsa-miR-4772-3p hsa-miR-520h hsa-miR-6793-5p hsa-miR-375-3p hsa-miR-519d-3p hsa-miR-30e-5p hsa-miR-4682 hsa-miR-3198 hsa-miR-30b-5p hsa-miR-6514-3p hsa-miR-4270 hsa-miR-6739-5p hsa-miR-2682-5p hsa-miR-4711-5p hsa-miR-4635 hsa-miR-124-5p hsa-miR-4656 hsa-miR-3162-5p hsa-miR-548au-3p hsa-miR-3978 hsa-miR-2355-3p hsa-miR-9-5p hsa-miR-218-5p hsa-miR-5699-5p hsa-miR-4769-3p
hsa-miR-6817-5p hsa-miR-1286 hsa-miR-6130 hsa-let-7a-5p hsa-miR-8068 hsa-miR-4777-3p hsa-miR-6730-5p hsa-miR-10b-5p hsa-miR-6783-5p hsa-miR-5197-3p hsa-miR-4422 hsa-miR-4503 hsa-miR-30a-5p hsa-miR-670-5p hsa-miR-6808-5p hsa-miR-6077 hsa-miR-519c-3p hsa-miR-5006-3p hsa-miR-2909 hsa-miR-659-3p hsa-miR-101-5p hsa-miR-1290 hsa-miR-498-5p hsa-miR-1265 hsa-miR-548d-3p
hsa-miR-128-3p hsa-miR-4755-5p hsa-miR-9-3p hsa-let-7i-5p hsa-miR-519b-3p hsa-miR-92a-3p hsa-miR-15a-5p hsa-miR-4291 hsa-miR-4516 hsa-miR-3934-5p hsa-miR-6891-5p hsa-miR-4425 hsa-miR-4476 hsa-miR-101-3p hsa-let-7f-5p hsa-miR-3127-5p hsa-miR-548m hsa-miR-6830-5p hsa-miR-4310 hsa-miR-3973 hsa-miR-548ac hsa-miR-103a-3p hsa-miR-200c-3p hsa-miR-6838-5p hsa-miR-16-5p
hsa-miR-6791-3p hsa-miR-548ah-3p hsa-miR-548am-3p hsa-miR-5680 hsa-miR-149-5p hsa-miR-4722-3p hsa-miR-936 hsa-miR-4779 hsa-miR-766-5p hsa-miR-7157-5p hsa-miR-545-3p hsa-miR-6133 hsa-miR-6750-5p hsa-miR-548aj-3p hsa-miR-20b-5p hsa-miR-8065 hsa-miR-3685 hsa-miR-3613-3p hsa-miR-199b-3p hsa-miR-500a-5p hsa-miR-331-3p hsa-miR-548x-3p hsa-let-7e-5p hsa-miR-671-3p hsa-miR-503-5p
hsa-miR-548bb-3p hsa-miR-4796-3p hsa-miR-6507-5p hsa-miR-107 hsa-miR-301b-3p hsa-miR-429 hsa-miR-6754-5p hsa-miR-30a-3p hsa-miR-607 hsa-miR-6890-3p hsa-miR-335-5p hsa-miR-3658 hsa-miR-526b-5p hsa-miR-5186 hsa-miR-296-5p hsa-miR-203a-3p hsa-miR-6727-3p hsa-miR-371b-5p hsa-miR-590-3p hsa-miR-3153 hsa-miR-376b-3p
